Gene set: intestine-407 cell
Species: Homo sapiens
Database: Harmonizome dataset TISSUES Text-mining Tissue Protein Expression Evidence Scores
Description: Human Caucasian embryonic intestine, HeLa characteristics. (BRENDA Tissue and Enzyme Source Ontology, BTO_0000633)
Set type: tissue
Association: protein-tissue associations from automated text-mining of biomedical literature
Measurement: association by text-mining

Genes (82):
CLPB, CXCL8, SEC24D, CLPX, FN1, HTRA1, PLCH2, SERPINA2, CLPP, NFE2L2, GALE, CD55, TLK2, CLEC7A, DEFA5, GSR, HSP90B1, UMPS, HMOX1, PLA2G1B, UPP1, HEXD, STXBP1, MAPK14, PLCG1,
GPX5, HNRNPK, GPX4, TNF, GPX1, LAMP1, KNG1, PTGS2, CAPNS1, SRSF2, IL1A, IL1B, KARS1, PARK7, CHPF, RHAG, BDKRB1, TYMS, PDXK, CALM2, CALM3, CALM1, CCL2, EEA1, KAT5,
VLDLR, MYO5A, DEFB4A, NPC1, APEH, FGFR4, CEACAM6, HSPD1, RHCE, CPE, CAV1, RNASE1, ALPI, MRPS7, CLDN4, ALLC, ADSL, SGK1, CNOT2, SPTB, CFTR, HBD, CTTN, SUCLG2, CD81,
NSF, HAND1, TES, RHD, PLA2G4A, SRC, AQP3
